Relations of Homo sapiens LRP2 in MSigDB transcription factor motif sets, through Pathway Commons

LRP2 has its expression controlled by CDX2; DDIT3; ETS2; FOXC1; FOXM1; GFI1; IRF8; LEF1; LHX3; MIF; PAX4; PITX2; SMAD3; SP1; STAT1; STAT2; STAT3; STAT6; VSX1.